Organism: Xenopus laevis
Source: Gene Ontology annotations
Aspect: molecular function
Evidence codes: IEA electronic annotation

Genes annotated directly (1):
- clybl.L (citrate lyase beta like L homeolog): enables, IEA

GO term: malate synthase activity
Catalysis of the reaction: acetyl-CoA + glyoxylate + H2O = (S)-malate + CoA + H+.
Identifier: GO:0004474
Parent terms: is a acyltransferase activity, acyl groups converted into alkyl on transfer
